# nose morphogenesis (GO:0043585)

Organism: Mus musculus
Source: miEAA, GO Annotations indirect mature

microRNAs (21):
mmu-miR-340-5p, mmu-miR-466k, mmu-miR-30e-5p, mmu-miR-17-5p, mmu-miR-466e-5p, mmu-miR-15a-5p, mmu-miR-466p-5p, mmu-miR-3059-5p, mmu-miR-34b-5p, mmu-miR-297a-5p, mmu-miR-466d-5p, mmu-miR-466i-5p, mmu-miR-1198-5p, mmu-miR-301b-3p, mmu-miR-155-5p, mmu-miR-1187, mmu-miR-466l-5p, mmu-miR-466a-5p, mmu-miR-297c-5p, mmu-miR-297b-5p, mmu-miR-511-3p
